ovarian cancer
Rattus norvegicus, Rat Genome Database disease ontology annotations

A female reproductive organ cancer that is located in the ovary.

Identifier: DOID:2394
Synonyms: cancer of ovary; malignant ovarian tumor; malignant tumour of ovary; ovarian cancers; ovary cancer; ovary cancers
Parent terms: is a female reproductive organ cancer; is a endocrine gland cancer; is a Ovarian Neoplasms
Child terms with annotated genes: ovary epithelial cancer (11055); ovarian germ cell cancer (5); granulosa cell tumor (28); dysgerminoma (7); hereditary breast ovarian cancer syndrome (180)
Further genes annotated only to more specific terms: 10330
Evidence codes: IEP expression pattern; ISO sequence orthology; ISS sequence or structural similarity

Genes annotated directly (292):
- Atm: ISO from ClinVar PMID:10397742; ISO from ClinVar PMID:11443540
- Ugt1a1: ISO PMID:15254716; ISO PMID:19299905
- Ercc1: disease progression, ISO PMID:21216588
- Wif1: ISO from ClinVar PMID:25741868
- Tsg101: disease progression, ISO PMID:17606716
- Pak4: ISO from ClinVar PMID:25741868
- Rab3gap2 (RAB3 GTPase activating non-catalytic protein subunit 2): ISO from ClinVar PMID:25741868
- Slc49a4: ISO from ClinVar PMID:25741868
- Plk2 (polo-like kinase 2): ISO from ClinVar PMID:25741868
- Notch1: ISO from ClinVar PMID:15472075
- Akt1: ISO from OMIM; ISO from ClinVar PMID:17576681 | susceptibility, ISO PMID:17611497
- Esr1: IEP PMID:16891317
- Mlh1: ISO from ClinVar PMID:22216297; ISO from ClinVar PMID:23047549
- Ercc4: ISO from ClinVar PMID:25741868
- Clcnkb: ISO from ClinVar PMID:25741868
- Mbl2: ISO PMID:25038892 | susceptibility, ISO PMID:25038892
- Met: ISO from ClinVar PMID:25741868; ISO PMID:8077049
- Cd274: ISO PMID:23340297 | treatment, ISO PMID:28424330
- Tg: ISO from ClinVar PMID:25741868
- Fgf2: disease progression, ISO PMID:14613644
- Ogg1: susceptibility, ISO PMID:24698998
- Pebp1: ISO PMID:18652693
- Pot1: ISO PMID:27459707
- Dctn1: ISO from ClinVar PMID:19506225
- Fas: disease progression, ISO PMID:17565840
- Ercc3 (ERCC excision repair 3, TFIIH core complex helicase subunit): ISO from ClinVar PMID:25741868
- Egfr: ISO from ClinVar PMID:25741868
- Xpc: ISO from ClinVar PMID:25741868
- Sbds: ISO from ClinVar PMID:12496757
- Dicer1: ISO from ClinVar PMID:25741868
- Fancf: ISO from ClinVar PMID:25741868
- Serac1: ISO from ClinVar PMID:25741868
- Cdc73: severity, ISO PMID:29221126
- Mmp8: disease progression, ISO PMID:14602136
- Vegfc: disease progression, ISO PMID:19911196
- Eya2: ISO from ClinVar PMID:25741868
- Crkl (CRK like proto-oncogene, adaptor protein): ISO PMID:16391854
- Spint1: disease progression, ISO PMID:11948120
- Rb1: ISO from ClinVar PMID:24728327
- Angpt1: ISO PMID:12138242
- Pms1: ISO from ClinVar PMID:25741868
- Cldn4: ISO PMID:19555390
- Cox20: ISO from ClinVar PMID:28492532
- Ankh: ISO from ClinVar PMID:25741868
- Jup: ISO PMID:7604000
- Nemf: ISO from ClinVar PMID:25741868
- Tor1aip1: ISO from ClinVar PMID:25741868
- Col4a5: ISO from ClinVar PMID:10094548
- Rassf1: disease progression, ISO PMID:16545186
- Ext1: ISO from ClinVar PMID:25741868
- Fgf7: ISO PMID:11000522
- Fgf1: disease progression, ISO PMID:14613644
- Brca2: ISO from ClinVar PMID:10227398; ISO from ClinVar PMID:11179017; ISO PMID:14757868; 1 more | disease progression, ISO PMID:18165636
- Tcof1: ISO from ClinVar PMID:25741868
- Ddb2: ISO from ClinVar PMID:25741868
- Kit: ISO from ClinVar PMID:25741868
- Cyld: ISO from ClinVar PMID:25741868
- Prkn: ISO from OMIM; ISO from ClinVar PMID:10072423
- Pms2: ISO from ClinVar PMID:10479499; ISO from ClinVar PMID:24728327 | disease progression, ISO PMID:18723338
- Klk6: ISO PMID:17303231
- Eef1a2: ISO PMID:12053177
- Itga8 (integrin subunit alpha 8): ISO PMID:17303177
- Ccn2: ISO PMID:19382180
- Hmga2: ISO PMID:18452175
- Stk11: ISO from ClinVar PMID:10353780
- Rars2: ISO from ClinVar PMID:25741868
- Ext2: ISO from ClinVar PMID:25741868
- Trim33: ISO from ClinVar PMID:25741868
- Rad54l: ISO from ClinVar PMID:25741868
- Tnfrsf1a: disease progression, ISO PMID:19825522
- Apex1: ISO PMID:17974506; ISO PMID:19787261
- Calr: treatment, ISO PMID:26314964
- Sdhaf2: ISO from ClinVar PMID:25741868
- Fras1: ISO from ClinVar PMID:25741868
- Phb1: ISO from ClinVar PMID:25741868
- Dmbt1: ISO from ClinVar PMID:25741868
- Pum1: ISO from ClinVar PMID:25741868
- Sdhb: ISO from ClinVar PMID:23780556
- Dpyd: ISO from ClinVar PMID:10071185
- Nup205: ISO from ClinVar PMID:25741868
- Gen1: ISO from ClinVar PMID:17576681
- Cplane1 (ciliogenesis and planar polarity effector complex subunit 1): ISO from ClinVar PMID:25741868
- Med28: ISO from ClinVar PMID:25741868
- Hadhb: ISO from ClinVar PMID:25741868
- Phox2b: ISO from ClinVar PMID:25741868
- Hif1a: disease progression, ISO PMID:19014607
- Tnfrsf1b: disease progression, ISO PMID:19825522
- Snx10: ISO from ClinVar PMID:25741868
- Nasp: ISO from ClinVar; ISO PMID:20164540
- Csde1: ISO from ClinVar PMID:28492532
- Dld (dihydrolipoamide dehydrogenase): ISO from ClinVar PMID:25741868
- Nos3: disease progression, ISO PMID:12144818
- Nrg1: treatment, ISO PMID:27998236
- Whrn: ISO from ClinVar PMID:24033266
- Slc39a7: ISO from ClinVar PMID:25741868
- Wdr11: ISO from ClinVar PMID:25741868
- Ppm1d: ISO from ClinVar PMID:25741868
- Rint1: ISO from ClinVar PMID:25050558
- Hdac3 (histone deacetylase 3): ISO PMID:17387270
- Abcb1a: disease progression, ISO PMID:19603017
- Ank2: ISO from ClinVar PMID:25741868
- Uchl1: ISO from ClinVar PMID:25741868
- Stat3 (signal transducer and activator of transcription 3): treatment, ISO PMID:25319391
- Sfn: ISO PMID:16773180 | disease progression, ISO PMID:15102672
- Ddr1: severity, ISO PMID:28743276
- Pcsk7 (proprotein convertase subtilisin/kexin type 7): ISO from ClinVar PMID:25741868
- Mttp: ISO from ClinVar PMID:25741868
- Mir488: disease progression, ISO PMID:32271408
- Myo6: disease progression, ISO PMID:15146066
- Vhl: ISO from ClinVar PMID:17024664
- C8h11orf65: ISO from ClinVar PMID:10330348
- Fanca: ISO PMID:15860134; ISO from ClinVar PMID:22950077; ISO from ClinVar PMID:25741868
- Wrn: ISO from ClinVar PMID:15609317
- Wdr36: ISO from ClinVar PMID:25741868
- Scn1a: ISO from ClinVar PMID:25741868
- Hmmr: ISO from ClinVar PMID:25741868
- Cd9: disease progression, ISO PMID:12079303
- Vrk1 (VRK serine/threonine kinase 1): ISO from ClinVar PMID:25741868
- Ube2i: ISO PMID:15735760
- Cyp19a1: ISO PMID:18497059
- Lyst: ISO from ClinVar PMID:28492532
- Shmt1: ISO PMID:17031801
- F2: ISO PMID:21833453
- Ctnnb1: ISO from OMIM; ISO from ClinVar PMID:11943721; ISS from MouseDO
- Trim24: ISO from ClinVar PMID:25741868
- Mafg: ISO from ClinVar PMID:25741868
- Xrcc4: ISO from ClinVar PMID:28492532
- Kank1: ISO from ClinVar PMID:25741868
- Apc: ISO from ClinVar PMID:18199528; ISS from MouseDO
- Smarcal1: ISO from ClinVar PMID:25741868
- Tsc1: ISO from ClinVar PMID:25741868
- Tff1 (trefoil factor 1): ISO PMID:17624412
- Tdg: ISO from ClinVar PMID:25741868
- Lef1: ISO PMID:14520463
- Pdgfra: ISO from ClinVar PMID:20169295
- Klk10 (kallikrein related-peptidase 10): disease progression, ISO PMID:18766180
- Sdhc: ISO from ClinVar PMID:23175444
- Eno2: ISO from ClinVar PMID:25741868
- Fance: ISO from ClinVar PMID:25741868
- Clcn2: ISO from ClinVar PMID:25741868
- Anxa7: ISO PMID:17708571
- Smad2: ISO PMID:10969799
- Camk2n1 (calcium/calmodulin-dependent protein kinase II inhibitor 1): disease progression, ISO PMID:26175272
- Irf2bp2: ISO from ClinVar PMID:25741868
- Recql4: ISO from ClinVar PMID:15221963
- Pik3cd: ISO from ClinVar PMID:25741868
- Runx3: disease progression, ISO PMID:26175272
- Egf: ISO PMID:22914212
- Dnajb11: ISO from ClinVar PMID:25741868
- Fh: ISO from ClinVar PMID:25741868
- Gstp1: treatment, ISO PMID:19786980
- Lasp1 (LIM and SH3 protein 1): ISO from ClinVar PMID:25741868
- Fermt3: IEP PMID:22818854
- Tmem127: ISO from ClinVar PMID:25741868
- Mutyh: ISO from ClinVar PMID:15236166
- Cdh1: ISO from OMIM; ISO from ClinVar PMID:10357799
- Mxi1: ISO from ClinVar PMID:25741868
- Col7a1 (collagen type VII alpha 1 chain): ISO from ClinVar PMID:25741868
- Klk4: severity, ISO PMID:15262123
- Jak1: treatment, ISO PMID:25319391
- Flt4: ISO from ClinVar PMID:25741868
- Ilk: severity, ISO PMID:14517840
- Tp53 (tumor protein p53): ISO from ClinVar PMID:10435620; ISO from ClinVar PMID:11793474
- Brip1 (BRCA1 interacting DNA helicase 1): ISO from ClinVar PMID:12872252
- Efemp2 (EGF-like fibulin extracellular matrix protein 2): exacerbates, ISO PMID:25885889
- Ghrh: ISO PMID:10022420; ISO PMID:11163834; ISO PMID:11710593
- Nbn: ISO PMID:16424057; ISO from ClinVar PMID:25741868
- Exo1: ISO from ClinVar PMID:28492532
- Nme2: ISO PMID:8519661
- Bub1b (BUB1 mitotic checkpoint serine/threonine kinase B): ISO from ClinVar PMID:25741868
- Ptgs1: ISO PMID:12615701; ISO from ClinVar PMID:25741868
- Icam1: ISO PMID:7686390
- Msh6: ISO from ClinVar PMID:23621914
- Slc34a2 (solute carrier family 34 member 2): ISO from ClinVar PMID:25741868
- Dbt: ISO from ClinVar PMID:25741868
- Ar: ISO from ClinVar PMID:25741868
- Cast: ISO from ClinVar PMID:25741868
- Elac2: ISO from ClinVar PMID:25741868
- Chek2 (checkpoint kinase 2): ISO from ClinVar PMID:10617473; ISO from ClinVar PMID:17145815
- Bard1: ISO PMID:16152612; ISO from ClinVar PMID:25741868
- Serpinc1: IEP PMID:22818854
- Lyrm7: ISO from ClinVar PMID:16199547
- Cd82: disease progression, IEP PMID:12079303
- Sod2: ISO PMID:16179351
- Id3: ISO from ClinVar PMID:25741868
- Fancg: ISO from ClinVar PMID:25741868
- Piga: ISO from ClinVar PMID:10087994
- Ret: ISO from ClinVar PMID:25741868
- Blm: ISO from ClinVar PMID:25741868
- Alk: ISO from ClinVar PMID:18923524
- Taf1: ISO from ClinVar PMID:25741868
- Ovca2: ISO PMID:8616839
- Wrap53: disease progression, ISO PMID:26426684 | susceptibility, ISO PMID:23192612
- Ang: ISO PMID:9166545
- Hnf1b: ISO from ClinVar PMID:25741868
- Ercc2 (ERCC excision repair 2, TFIIH core complex helicase subunit): ISO from ClinVar PMID:11242112
- Mmp1: ISO PMID:10485461
- Tbx3: ISO PMID:17031801
- Cdkn2a: ISO from ClinVar PMID:16818274
- Nme1: ISO PMID:8519661 | disease progression, ISO PMID:8636741
- Nf1 (neurofibromin 1): ISO from ClinVar PMID:25741868
- Fancc: ISO from ClinVar PMID:23028338
- Pex1: ISO from ClinVar PMID:25741868
- Ift54: ISO from ClinVar PMID:28492532
- Slco1b2: ISO PMID:29577869
- Nek3 (NIMA-related kinase 3): ISO from ClinVar PMID:25741868
- Trappc9: ISO from ClinVar PMID:25741868
- Pdha1: ISO from ClinVar PMID:25741868
- Flcn: ISO from ClinVar PMID:25741868
- Gldc: ISO from ClinVar PMID:25741868
- Kif1b: ISO from ClinVar PMID:25741868
- Pgm2: ISO from ClinVar PMID:25741868
- Apob: severity, ISO PMID:9023386
- Erbb2: ISO from ClinVar; ISO from OMIM
- Msr1: ISO from ClinVar PMID:25741868
- Dnajc13: ISO from ClinVar PMID:25741868
- Wt1: ISO from ClinVar PMID:25741868
- Melk: ISO from ClinVar PMID:25741868
- Slc6a8: ISO from ClinVar PMID:15154114
- Rnasel: ISO from ClinVar PMID:25741868
- Ccng1: ISO from ClinVar PMID:25741868 | disease progression, ISO PMID:22056875; ISO PMID:32271408; ISO PMID:33760168
- Il10: ISO PMID:9166545
- Cd59b: ISO PMID:15726105; ISO PMID:19254481
- Htra2: ISO PMID:18241672
- Brca1: ISO from ClinVar PMID:10227398; ISO PMID:17384678; ISO from ClinVar PMID:32467295; 1 more | susceptibility, ISO PMID:18256760
- Hfe: susceptibility, ISO PMID:16216474
- Mre11: ISO from ClinVar PMID:25741868
- Dysf: ISO from ClinVar PMID:25741868
- Igsf1: ISO from ClinVar PMID:25741868
- Nod2: ISO PMID:20223031
- Cntnap2: ISO from ClinVar PMID:18414213
- Ptch1: ISO from ClinVar PMID:25741868
- Pik3ca: ISO from OMIM; ISO from ClinVar PMID:15016963
- Ripk1: ISO from ClinVar PMID:25741868
- Thada: ISO from ClinVar PMID:25741868
- Fhit: ISO from ClinVar PMID:25741868
- P3h1: ISO from ClinVar PMID:25741868
- Hnf1a: ISO from ClinVar PMID:25741868
- Oip5-as1: disease progression, ISO PMID:33760168
- Gsta1: disease progression, ISO PMID:19786980
- Prkca: ISO PMID:10589745
- Col3a1: ISO from ClinVar PMID:22001912
- Ptch2: ISO from ClinVar PMID:16199547
- Map3k7: ISO from ClinVar PMID:28492532
- F7: ISO PMID:19904262
- Nqo2 (N-ribosyldihydronicotinamide:quinone dehydrogenase 2): ISO from ClinVar PMID:25741868
- Comt (catechol-O-methyltransferase): ISO PMID:15010821 | susceptibility, ISO PMID:12036914
- Utrn: ISO from ClinVar; ISO PMID:17031801
- Msln: ISO PMID:17581599; ISO PMID:17785569
- Prss8: ISO PMID:11584061
- Recql: ISO from ClinVar PMID:16199547
- Washc5: ISO from ClinVar PMID:25741868
- Smad4: ISO PMID:10451707; ISO PMID:16951150
- Muc16: ISO from ClinVar | treatment, ISO PMID:18641636
- Samd11: ISO from ClinVar PMID:25741868
- Acot9: ISO from ClinVar PMID:25741868
- Spdef: disease progression, ISO PMID:18567002
- Tnf: disease progression, ISO PMID:19825522
- Phgdh: ISO from ClinVar PMID:25741868
- Rad51c: ISO from ClinVar PMID:12966089
- Pten: ISO from ClinVar PMID:25741868 | ameliorates, ISO PMID:18347155
- Tert: ISO from ClinVar PMID:25741868
- Ercc6: ISO from ClinVar PMID:25741868
- Pomt1 (protein-O-mannosyltransferase 1): ISO from ClinVar PMID:18414213
- Acaca: ISO from ClinVar PMID:25741868
- Ebag9: disease progression, ISO PMID:15164121
- Otof (otoferlin): ISO from ClinVar PMID:19250381
- Ntrk1: ISO from ClinVar PMID:25741868
- Msh2: ISO from ClinVar PMID:12115503; ISO from ClinVar PMID:12376507
- Tymp: disease progression, ISO PMID:15262124; ISO PMID:15628771
- Sav1: ISO from ClinVar PMID:25741868
- Ctnna2: ISO from ClinVar PMID:25741868
- Chi3l1: severity, ISO PMID:12883737
- Rad51: ISO from ClinVar PMID:25741868 | resistance, ISO PMID:17301259
- Cd163: ameliorates, ISO PMID:31951251
- Palb2: ISO from ClinVar PMID:17200668
- Aldh7a1: ISO from ClinVar PMID:25741868
- Pecam1: severity, ISO PMID:25502723
- Timp1: disease progression, ISO PMID:17695443
- Aars2: ISO from ClinVar PMID:25741868
- Axin2: ISO from ClinVar PMID:25741868
- Tnxb: ISO from ClinVar PMID:25741868
- Fancd2: ISO from ClinVar PMID:25741868
- Xrcc3: ISO from ClinVar PMID:25741868
- Cdh13: ISO PMID:10493953
- Opcml: ISO from ClinVar; ISO from OMIM
- Mlh3: ISO from ClinVar PMID:25741868
- Tsc2: ISO from ClinVar PMID:10732801; ISO from ClinVar PMID:25741868
- Aurka: susceptibility, ISO PMID:15466974
- Bcar1: ISO from ClinVar PMID:25741868
- Ccm2 (CCM2 scaffold protein): ISO from ClinVar PMID:25741868
- Tfrc: ISO PMID:3493065

Genes annotated directly: ISO from ClinVar (647):
Atpsckmt, Slc33a2, Dtx3l, Eno1, Eef1a1, Bdp1, Pi4k2b, Slc12a2, Smc2, Sema3f, Lars1, Ubr5, Mettl25b, Txnip, Mov10, Stambp, Pam, Kcnmb3, Col27a1, Appl1, Tiprl, Kif9, Mocs1, Ago1, Ccdc66,
Cdh17, Msh3, Nckipsd, Chrd, Cpne3, Agl, Cnn3, Aamp, Ttn, Nol6, Kif1a, Mylk4, Baz2b, Zcchc4, Morn2, Rybp, Podxl, Lcn12, Crtc2, Hmcn1, Kyat3, Dipk2a, Rapgef1, Nbeal1, Armc2,
Ica1, C5h1orf210, Cfap36, Drc9, Eif5b, Samd3, Mat2a, Nfyc, Ttyh3, Cnksr1, Elapor1, Slc15a2, Septin8, Zmym4, Ints1, Slc1a1, Iqsec1, F12, Cltb, Dock2, Helq, Arid1b, Wnk3, Abcd3, Capn11,
Cc2d1b, Il1rap, Kcnj9, Arnt, Scrn3, Echdc2, Larp1, Exoc4, Adgrb1, Map7, Vipr2, Ubxn11, RT1-Hb-ps1, Hsd17b4, Nmd3, Golgb1, Boc, Fpgs, Ubqln4, Tnrc18, Tmem248, Snrnp200, Xdh, Tbc1d14, Vill,
Dhx36, Btnl9, Vil1, Atrx, Eif4a2, Hexb, Capg, Tkt, Brox, Xpo7, Man1b1, Lect2, Hnrnpk, Zdhhc9, Limk1, Itgb6, Ldah, Chd1l, Adat2, Ggh, Nkx2-5, Cnst, Plxnb1, Cacna1s, Mmd2,
Cpsf1, Khdrbs2, Nit1, Tbc1d9, Slc25a40, Bltp1, Gna14, Sh3tc1, Hsdl2, Dpy19l4, Sgo2, Gpr157, Otud7b, Dgkq, Arsb, Rnf220, Hsp90ab1, Mettl6, Dapk1, Prkd3, Nom1, Camsap1, Tyw3, Glyctk, Ccdc146,
Ythdf3, Nmi, Alkal2, Il20rb, Kdm6a, Dthd1, Eif4e3, Fam184a, Epb41l5, Dnaaf11, Sp140, Olfml2b, Ankmy1, Dnah14, Hs1bp3, Lclat1, Nup153, Eif2ak3, Lcn8, Col15a1, Ifnlr1, Tesk2, C5, Iqgap3, Mccc1,
Cenph, Ints7, Npm1, Gstm5, Npl, Clasp1, Col12a1, Uso1, Ddx20, Greb1, Tbc1d31, Por, Nenf, Setd7, Cd96, Lrp1b, Phtf1, Plec, Tfap2a, Zbtb11, Fam229a, Avl9, Rpl12, Vcp, Cdc25c,
Eps15, Rap2c, Fnip1, Snx17, Serinc1, Ankrd7, Sox13, Lama2, Fam120c, Emc2, Septin6, Hus1, Usp40, Matn1, Ccdc50, Lyn, Epas1, Cdv3, Ebna1bp2, Mcm3, Cdk13, Nfkbiz, Zcchc17, Fgd5, Trim11,
Cer1, Kif26b, Sfxn5, Sf3b6, Ddx60, Hax1, Itprid2, Tnpo1, Adcyap1r1, Alcam, Gtpbp8, Slc9a1, Nipbl, Obscn, Wdr48, Ubr4, Rpl22, Syne1, Mkrn2, RT1-Db1, Flot1, Scml4, Dhx15, Asap1, Huwe1,
Pdia4, Cpq, Crebrf, Xrcc5, Ctsb, Tmem69, Piwil2, Tdrd5, Slc44a1, Mcoln3, Uqcrb, Cad, Zfhx4, Epb41l4a, Trim54, Pik3cb, Fn1, Dnah6, Csmd3, Lcn1, Xkr5, Mettl8, Slc4a2, Slc30a6, Tex264,
Hspg2, Itih1, Polb, Zmynd12, Parp9, Svep1, Ttbk1, Cul7, Rpp25l, Pax5, Cep57l1, Rnf4, Lama4, Mms22l, Tbccd1, Mphosph10, Fmnl2, Csmd1, Nxt2, Igf2r, Kansl1l, Sh3pxd2b, Fryl, Ppa2, Mfap2,
Col6a3, Sapcd2, Kpna6, Gbp3, Slc18a1, Pigx, Pnpt1, Ptprf, Dock5, Tln1, Rps23, Gas5, Jrk, Eif3b, Cd2ap, Rhou, Ptpn12, Nsmce2, Agk, Taf1a, Aggf1, Magi3, Atxn7l1, Lsm11, Nostrin,
Mroh5, Fam76a, Eri1, Miip, Pcnx2, Pear1, Ryr2, Fastkd1, Meis1, Arl6, Zfp57, Plekhb2, Itsn2, Dok2, Pdia5, Rapgef5, Ranbp17, Pdzk1, Slbp, Odaph, Trim23, Ccne2, Ptprn, Hnrnpll, Utp25,
Skil, Osbpl9, B4galt7, Ass1, Foxp4, Prpf3, Dock7, Acvr2b, Kcnab2, Pkhd1l1, Tmem44, Sharpin, Tia1, Rtn4, Spam1, Dele1, Grip2, Tenm3, Rasgef1c, Cripto, Zzz3, Lrrcc1, Arhgef16, Sema4a, Tceal3,
Nxnl2, Prdx1, Hcn3, Arhgef19, Mrto4, Dock8, Crocc, Rev1, Cenpf, Eprs1, Foxp3, Hhla2, Tbc1d32, Slc30a9, Mst1r, Senp7, Skic3, Wdr27, Taf1b, Epb41l2, Aspm, Rasgrf2, Cntrl, Eola1, Myt1l,
Yeats2, Ugdh, Birc6, Crim1, Srrt, Ankub1, Mab21l4, Amotl2, Pdgfrb, Krcc1, Phf10, Rhoc, Snx27, F5, Ica1l, Rnf39, Tle1, Cdc42bpa, Tmem8b, Mob1a, Ccdc14, Gpn1, Col1a2, Pole, Erbb4,
Gon4l, Mtm1, Dner, Myo10, Dhx16, Fyttd1, Stard4, Reps1, Vps8, Rapgef6, Septin2, Slc18b1, Bbs5, Aida, Vps13d, Dcaf6, Fbxo10, Snx13, Fam221a, Cdk9, Txlnb, Polr2j, Heatr1, Gprc6a, Stk31,
Sp100, Polr2k, Abca13, Extl2, Tnn, Surf1, Batf3, Atp6v1c1, Ythdc2, Plxnd1, Thsd7a, Sack1h, Itga9, Cops4, Ahcyl1, Tgoln2, Arhgef28, Abcc5, Trim35, Nicol1, Pik3c2b, Ccdc18, L3mbtl3, Nprl2, Ddx31,
Prkdc, Creb5, Fgfr4, Rnf207, Lrpprc, Gsdmd, Ndufa1, Ikbke, Capn7, Fam3c, Eaf2, Per3, Cdk7, Hopx, Abca1, Cebpz, Cep43, Ccnb1, Pcm1, Lyrm2, Snx31, Msn, Tsacc, Map2, Ipp,
Dffa, Timmdc1, Gk5, Tmprss7, Cfap47, Mpig6b, Cchcr1, Ctnnd2, Asb6, Garin1b, Abi3bp, Copg2, Cul9, Rnf170, Iqcb1, Rubcn, Kif13a, Araf, Stab1, Dlgap3, Pbrm1, Hnrnpu, Col19a1, Unc5cl, Retreg2,
Srpk2, Tra2a, Rad54l2, Ascc3, Zfand5, Stxbp3, Plch2, Tapbp, Cnot10, Slc25a32, Fbxl4, Ptdss1, Zfp212, Amtn, Hectd3, Adap1, Zmat2, Zfp496, Sort1, Qrfpr, Prrc2a, Fig4, Macf1, Zbbx, Pds5a,
Agap3, Insig1, Ddost, Synpo, Cnpy1, Nrbp2, Abcb5, Smarcd3, Ulk4, Wars2, Trio, Dennd4b, Lrig1, Foxk1, Zfp113, Igsf9, Rb1cc1, Cwc27, Oplah, Plekha3, Laptm4a, Grid2ip, Allc, Dmd, Sacm1l,
Cntnap3, Ppp1r16a, Mtr, Rmnd5a, Tpr, Hmga1, Bclaf1, RT1-CE16, Ltbp1, Sfxn1, Ppargc1b, Spef2, Adcy5, Gask1b, Pqbp1, Myom3, Evc, Zfp703, Stmn1, Rars1, Gsdmc, Rsad2, Fbxo11, Dapp1, Tmem131,
Fbxo2, Pax8, Sh3bp2, Fbxl6, Ywhaz, Zc3h12d, Plscr4, Lingo4, Snapc4, Clk2, Ift74, Slc41a3, Asmtl, Dmap1, Amy1, Grk4, Hebp2, Usp45, Cimip2a, Dnah11, Pfkfb2, Mepe, Gucy2f, Otud4, Polr1b,
Psmd1, Col16a1, Vps13a, Xkr9, Eloc, Usp24, Myo3b, Clic5, Fbxo28, Pkd1l1, Spata6l, Pcsk1n, Snx8, Htt, Rorc, Tbc1d2, Npr1, Lax1, Ski, Spidr, Hook3, Ptpru

Shown not to apply (2):
- Comt : no association, ISO PMID:11142424
- Brca2 : no association, ISO PMID:18431743
